# ZNF440 (zinc finger protein 440)

Organism: Homo sapiens
Source: ChEA3 tissue library, endocrine glands
Content: genes co-expressed with the factor in samples of this tissue

Co-expressed genes (300):
ATP7A, SLC43A2, RBM28, FKBP14, METTL2B, EIF5AL1, RPS6KA5, CHCHD3, EDRF1, WDR62, ZNF562, RBM18, ESCO2, FAM180A, GCM1, DHODH, CTD-3035D6.1, RCBTB2P1, RPL6P5, DCUN1D3, CA5A, AC073065.3, ZSCAN12, OR52E4, CTC-429C10.7,
RAB33B, CSTF1, ZNF829, GJC1, OR2W2P, DR1, MTND1P4, KRTAP19-5, PIAS2, RP4-792G4.3, MTCO3P19, DRC8, MIMS1, PPP2R1B, CTB-118P15.3, SEPHS1P7, RP11-42L13.3, KRTAP19-1, ZNF493, ZNF525, RP11-342F21.1, MTND4P32, DMWD, ATP6V1D, ZNF169,
SNIP1, AC009784.4, RP11-288H12.3, SNRPFP4, RP11-580J4.1, TMEM67, GABRA2, P4HA3, OPRK1, CBL, RPL13P2, ZNF93, MTND5P26, BNIP3P38, ZNF891, HINFP, GATC, RP11-486E2.1, UQCRHL, OR52Q1P, RPF2, NOM1, PPM1D, ZNF788P, ZNF878,
ZNF121, FDPSP8, NOCT, AKR1D1P1, CXCL1P1, KIAA2012, KRT18P59, OR52N1, ARMC10, AC106883.1, GPRASP3, ZNF841, RP11-641D5.1, RP5-994D16.11, MAGEA2B, AC002075.3, RP11-633G11.1, ZNF35, FAM90A16, UQCRH, RPS2P25, MAGEA2, RP11-368M16.5, RP11-665C16.9, SEPTIN7P2,
NCR3LG1, CTA-369K23.1, TAF1A, ZNF844, RP4-814D15.1, POLR2K, CCDC142, WFDC10A, CTD-2540L5.9, RP11-268G12.2, CYCSP41, CTD-2192J16.15, MTATP6P19, OR2L1P, PAGE1, FTH1P4, CTD-2552B11.3, GPR3, CENPK, RPSAP75, CLNS1AP1, ZNF887P, UBE2D3P4, HMGB1P14, RPL21P121,
C20orf173, RNF125, AC073091.2, GPNMB, RPS17P8, RP11-753G20.2, GNAI2P2, HPRT1P1, WDR49, MAGEC2, RP11-124D2.7, OR52E5, TBC1D27P, MAGEA3, RP11-746P2.3, THAP12P3, RP11-524C21.1, HLA-V, MTRNR2L7, RP11-98D18.7, MAGEA12, PDE12, SLAMF7, TRPM7, RP11-30H9.1,
OR52E6, KRTAP19-6, ARHGEF10, HNRNPMP2, ZNF321P, HDGFL1, SOCS4, TAF9, RPL7AP65, HMGB3P27, ZNF101, GCNT1P2, VDAC1P13, NEK4P2, RP11-296L22.7, VN2R3P, CHEK2, MRGPRD, CTD-2666L21.2, CSAG1, PPM1AP1, PNPT1, HIF1A, RPLP0P2, ZNF175,
RP11-352E6.2, MAGEA6, RP11-360A9.3, MIPEPP1, TRPM8, SCHIP1, ZNF92P2, TTC39CP1, HACD2, ADIPOR1P1, RPL7P44, TFIP11, CYCSP4, AP000860.2, RP11-18B3.2, NUP58, RP11-122C5.2, ACTBP2, MOB1AP1, AC004980.10, ZNF492, RP11-77B22.1, SMN1, RP11-447H19.2, CTD-2561J22.2,
RP11-468N14.11, AC024162.2, RP11-419C19.1, RP11-1E1.2, CTD-2269E23.3, DGKE, PPP1R15A, MTO1, FTH1P26, RALGAPA1P1, OR11N1P, RBM24, PLXDC1, RAB8B, JSRP1, NEU1, KRTAP11-1, AC009518.2, MTCO2P19, RP11-496I2.7, RPL23AP30, RP11-235P11.1, RP11-726G23.3, ZYG11AP1, RP11-848D3.4,
VDAC1P12, RP11-244H18.4, RP11-12N13.1, RP11-272L13.4, ZNF445, EBLN1, RP11-144H23.2, KRT18P54, RP1-154J13.3, AC004813.1, COX6A1P2, RP11-465B22.3, RP11-703P11.1, ETNK1, CSF2RA, MTAPP1, HELLS, RP11-503N18.5, OR2B2, TOGARAM2, KB-1433G4.1, CTB-152G17.5, CTD-2320J21.1, RP3-406C18.2, SUCLA2P2,
RP11-33O4.2, SLC23A3, SENP5, IL1RAP, ZNF584, ADAM20, RPL23AP12, MTCYBP32, LA16C-3G11.7, RP11-757C15.4, PAQR3, RP11-561N12.8, FTLP3, DYRK3, CYCSP39, RP11-959I15.1, LIN28AP2, SF3B6, RP11-59H7.1, ADCY10, IRGQ, STIL, ZNF433, RP11-68L18.2, ZNF529,
BCAS4, ADAMTS16, RASAL2, MTND6P32, TUBB2A, ZNF680P1, RP11-1070B7.2, AC139143.2, TAC4, BCL2L15, RP11-131O15.2, ZNF367, PAGE2, ZNF551, SHOX2, AFMID, RP11-109N23.5, VTI1BP4, HYCC1, ALKBH4, VCX3A, ARL5B, AC092638.2, RP3-407E4.4, RP11-81A1.8
